# Positive Regulation of Lipid Transport (GO:0032370)

Organism: Homo sapiens
Source: Enrichr library GO Biological Process 2026
Set type: genes annotated to a Gene Ontology biological process
Resource: http://www.geneontology.org/

Genes (14):
- PITPNM2 (phosphatidylinositol transfer protein membrane associated 2)
- PRAP1 (proline rich acidic protein 1)
- CETP (cholesteryl ester transfer protein)
- ABCA3 (ATP binding cassette subfamily A member 3)
- DBI (diazepam binding inhibitor, acyl-CoA binding protein)
- ABCB4 (ATP binding cassette subfamily B member 4)
- GPIHBP1 (glycosylphosphatidylinositol anchored high density lipoprotein binding protein 1)
- LRP1 (LDL receptor related protein 1)
- APOE (apolipoprotein E)
- PRELID1 (PRELI domain containing 1)
- ABCA12 (ATP binding cassette subfamily A member 12)
- TRIAP1 (TP53 regulated inhibitor of apoptosis 1)
- PLA2G7 (phospholipase A2 group VII)
- NMB (neuromedin B)
